Organism: Danio rerio
Source: Alliance of Genome Resources disease annotations
Evidence codes: IEA electronic annotation

Associated genes (2):
- kitlga (kit ligand a): implicated via orthology, IEA based on KITLG (Hsa)
- kitlgb (kit ligand b): implicated via orthology, IEA based on KITLG (Hsa)

Disease: familial progressive hyperpigmentation with or without hypopigmentation
A skin disease characterized by progressive, diffuse hyperpigmentation of variable intensity sometimes associated with cafe-au-lait macules and larger hypopigmented ash-leaf macules that has material basis in heterozygous mutation in the KITLG gene on chromosome 12q21.32.
Identifier: DOID:0111373
Synonyms: familial progressive hyperpigmentation; FPHH; melanosis universalis hereditaria; MUH
Parent terms: is a autosomal dominant disease; is a Hyperpigmentation
